Organism: Xenopus laevis
Source: Gene Ontology annotations
Aspect: molecular function
Evidence codes: IEA electronic annotation

Genes annotated directly (3):
- coq2.L: enables, IEA
- ubiad1.L (UbiA prenyltransferase domain containing 1 L homeolog): enables, IEA
- ubiad1.S (UbiA prenyltransferase domain containing 1 S homeolog): enables, IEA

GO term: 4-hydroxybenzoate polyprenyltransferase activity
Catalysis of the reaction: 4-hydroxybenzoate + an all-trans-polyprenyl diphosphate = a 4-hydroxy-3-all-trans-polyprenylbenzoate + diphosphate.
Identifier: GO:0008412
Synonyms: 4-HB polyprenyltransferase activity; para-hydroxybenzoate transferase activity; para-hydroxybenzoate-polyprenyl diphosphate transferase activity; para-hydroxybenzoate:polyprenyltransferase activity; PHB polyprenyl diphosphate transferase activity
Parent terms: is a prenyltransferase activity
